glucocorticoid metabolic process
Canis lupus familiaris, Gene Ontology annotations

The chemical reactions and pathways involving glucocorticoids, hormonal C21 corticosteroids synthesized from cholesterol. Glucocorticoids act primarily on carbohydrate and protein metabolism, and have anti-inflammatory effects.

Identifier: GO:0008211
Synonyms: glucocorticoid metabolism; glucocorticosteroid metabolic process; glucocorticosteroid metabolism
Parent terms: is a steroid metabolic process
Child terms with annotated genes: glucocorticoid biosynthetic process (8); glucocorticoid catabolic process (1); cortisol metabolic process (8)
Aspect: biological process
Evidence codes: IBA biological aspect of ancestor; IEA electronic annotation

Genes annotated directly (1):
- HSD11B2 (hydroxysteroid 11-beta dehydrogenase 2): involved in, IBA; IEA

Further genes annotated to more specific terms (9):
CYP11A1, CYP11B1, CYP21A2, CYP24A1, CYP27A1, CYP27B1, CYP27C1, HSD11B1, STAR
